GO term: negative regulation of double-strand break repair via nonhomologous end joining
Species: Homo sapiens
Database: Gene Ontology annotations
Description: Any process that stops, prevents or reduces the frequency, rate or extent of double-strand break repair via nonhomologous end joining.
Identifier: GO:2001033
Synonyms: negative regulation of NHEJ
Parent terms: is a negative regulation of double-strand break repair; is a regulation of double-strand break repair via nonhomologous end joining
Regulates: negatively regulates double-strand break repair via nonhomologous end joining
Aspect: biological process
Evidence codes: IDA direct assay; IEA electronic annotation; IMP mutant phenotype; ISS sequence or structural similarity

Genes annotated directly (8):
- AUNIP (aurora kinase A and ninein interacting protein): involved in, IDA PMID:29042561
- CYREN (cell cycle regulator of NHEJ): involved in, IDA PMID:28959974; IEA
- ERCC6 (ERCC excision repair 6, chromatin remodeling factor): involved in, IMP PMID:25820262
- HMGA2 (high mobility group AT-hook 2): involved in, IDA PMID:19549901
- HSF1 (heat shock transcription factor 1): involved in, IMP PMID:26359349
- MRE11 (MRE11 double strand break repair nuclease): involved in, IDA PMID:24316220
- NUDT16L1 (nudix hydrolase 16 like 1): involved in, IDA PMID:28241136
- TFIP11 (tuftelin interacting protein 11): involved in, ISS PMID:17389648
